Soluble guanylate cyclases atypical (SGC-A)
Drosophila melanogaster, FlyBase gene groups

Identifier: FBgg0000517
Parent terms: subgroup of Guanylate cyclases (GC)

Members (3):
- Gyc89Db (Guanylyl cyclase at 89Db)
- Gyc89Da (Guanylyl cyclase at 89Da)
- Gyc88E (Guanylyl cyclase at 88E)
